hydroxytrimethyllysine aldolase activity
Macaca mulatta, Gene Ontology annotations

Catalysis of the reaction: (3S)-3-hydroxy-N(6),N(6),N(6)-trimethyl-L-lysine = 4-(trimethylamino)butanal + glycine.

Identifier: GO:0120567
Synonyms: HTMLA
Parent terms: is a aldehyde-lyase activity
Aspect: molecular function
Evidence codes: IEA electronic annotation

Genes annotated directly (2):
- SHMT1 (serine hydroxymethyltransferase 1): enables, IEA
- SHMT2 (serine hydroxymethyltransferase 2): enables, IEA
